Structure: white matter
Species: Danio rerio
Database: Alliance of Genome Resources curated wild-type expression
Description: Multi-tissue structure comprised largely of myelinated axons.
Identifier: ZFA:0001682
Synonyms: CNS tract/commissure; CNS white matter
Parent terms: is a anatomical entity; is a multi-tissue structure; part of central nervous system
Child terms with annotated genes: brainstem and spinal white matter (68); diencephalic white matter (142); telencephalic white matter (35); rostral cerebellar tract (3); intertectal commissure (3); tract of the postoptic commissure (6); supraoptic tract (4); hindbrain commissure (1); cerebellar white matter (4); medial forebrain bundle (1); medial longitudinal catecholaminergic tract (1); anterior catecholaminergic tract (1); endohypothalamic tract (1); preopticohypothalamic tract (1); tract of the caudal commissure (3); preopticohypophyseal tract (2); lateral forebrain bundle (9)
Aspect: zebrafish anatomy

Genes expressed here (5):
- mpz (myelin protein zero): (Adult, immunohistochemistry) PMID:21452240
- col28a2a (collagen, type XXVIII, alpha 2a): (Larval:Day 4, immunohistochemistry) PMID:26235539
- celsr3 (cadherin, EGF LAG seven-pass G-type receptor 3): (Larval:Protruding-mouth, RNA in situ) PMID:35213071
- celsr2 (cadherin, EGF LAG seven-pass G-type receptor 2): (Larval:Protruding-mouth, RNA in situ) PMID:35213071; (Hatching:Long-pec, RNA in situ) PMID:35213071
- fignl1 (fidgetin like 1): (Pharyngula:Prim-5, immunohistochemistry) PMID:29535193

Further genes annotated to more specific terms (207):
pax2a, isl1a, gabra1, wwox, lrrc3b, wdr81, tbx18, robo3, nkx2.2a, zfhx3b, cadm4, cadm3, limk2, plp1b, mt2, tmem59l, celsr1b, mmp2, mdka, dlg1a, mbpa, mtbl, cldnk, cd276, bhlhe41,
scn1bb, rprma, pcdh7a, vasna, ncam1a, ghsrb, setd5, igsf21b, calb2b, oxt, plxna1a, csrp1a, kctd12.1, prr12b, ppp3r1b, ucn1, avpr1ab, sema3aa, vim, septin12, l1camb, id4, cnrip1a, cadm1a, pdlim1,
ncam2b, cdh7a, zic2a, sema6d, olfm1b, atp6v1b2a, disc1, stmn2b, gal, xgb, cabp7a, sh3gl2a, dlg2, cadm2a, zbtb18, rtn4a, pitx2, lhx9, hoxa1a, oprd1a, otpa, mb, gnaq, dpysl4, plxna4,
prr12a, cdh11, mef2ca, oprk1, cyp19a1b, plp1a, kctd12.2, siah2l, pcdh19, sema3e, tacr1b, foxa2, gars1, rtn4b, kiss1ra, cadm1b, sema4c, ptpra, fmnl1a, foxp2, pcdh1b, hepacama, six3a, kiss2, cxcr4b,
rpe65b, nrf1, creb1a, septin8b, cdh4, th, oprd1b, fmnl2a, fmnl1b, gfap, otpb, dlx5a, septin8a, flot1a, rab28, fmnl3, dpysl2b, guca1c, scn1ba, bgnb, cadm2b, alcama, mdga2a, tacr1a, kita,
dlg4b, dpysl3, pcdh18b, slit2, prps1b, loxa, pdlim2, tac1, agrp, ghsra, ucn3l, cdh6, spry1, mir219.1, slc25a46, cited2, alpl, mir34a, rln1, oprm1, smim20, robo1, ppp3r1a, abhd12, dao.2,
dmbx1a, foxn4, ppp1r1b, cntn1a, septin10, igf2bp1, gad1b, opa3, mlc1, cdh2, gpm6ab, adgrv1, strn3, avp, ikzf5, mgat5, rxfp3.2b, fabp7a, her4.2, mef2cb, tanc2a, tanc2b, prok2, syn1, ntn1a,
id2a, galr2b, gap43, id3, fbrsl1, pdlim3a, fmnl2b, inab, trpm2, arxa, fgfr1b, angpt1, plxna1b, adra2a, adcyap1a, efnb2a, prps1a, pdlim4, pcdh7b, limk1a, crabp2a, cyfip2, prl2, ppp3ccb, kiss1,
mir133b, park7, dpysl5a, tubb5, wnt9a, plxna2, prkcz
